Organism: Homo sapiens
Source: Harmonizome dataset DISEASES Text-mining Gene-Disease Association Evidence Scores
Set type: disease
Association: gene-disease associations from automated text-mining of biomedical literature
Measurement: association by text-mining

Genes (154):
RPE65, GUCY2D, AIPL1, CRB1, RPGRIP1, CRX, CEP290, LCA5, RDH12, TULP1, CRB2, NMNAT1, NUB1, LRAT, RPGR, NPR1, GUCY2C, ABCA4, CRB3, SPATA7, PALS1, GUCY2F, IQCB1, GUCA1B, RHO,
RD3, GRK1, NRL, MPDZ, CNTLN, MERTK, ZNF558, GLB1L3, IMPDH1, GLB1L, EYS, CNGA3, GUCA1A, GNAT1, PDE6A, GLB1L2, NR2E3, RPGRIP1L, TRIM61, NPHP4, LIN7A, CDHR1, IMPG1, SDR9C7, USH2A,
GNAT2, RGR, UBA6, OPN1SW, NPHP3, PDE6G, PATJ, SDCCAG8, RBP7, RDH13, OTX2, CNGB3, PRPH2, AHI1, NPHP1, POC1B, RDH8, CFAP418, RCVRN, ARR3, MKS1, IMPG2, DNAJB12, OPN1MW2, IFT140,
NINL, OPN1MW, NXNL1, NEK4, LIN7C, RDH11, TST, PI15, CABP4, ESCO1, RDH5, MFRP, PCARE, MYO7A, PLIN2, LPCAT1, WDR19, OPN4, TMEM216, ADAMTS18, MKKS, KCNV2, ROM1, VSX1, PDE6B,
KIN, RLBP1, RGPD3, MNX1, CNGB1, CETN2, RIMS1, PDE6C, PHLPP2, CERKL, PTTG1, TMEM67, STRA6, NNAT, PEX1, CRYAA, GDF6, UBD, PRCD, RANBP2, CSPG5, FSCN2, SLC25A18, BEST1, OFD1,
TUB, UBR1, ELOVL4, RHD, HESX1, PRPF31, CACNA1F, PDE4B, TMTC1, NYX, SLC19A2, MYEF2, H2BC26, KCNJ12, H2BC18, H2BC1, H2BC9, H2BC5, ALMS1, BCO1, H2BC7, H2BC4, BBS4, CDH23, RBP1,
PAX6, ERG, KCNJ13, RDH10

Set: leber congenital amaurosis
A retinal disease that is characterized by nystagmus, sluggish or no pupillary responses, and severe vision loss or blindness. (Human Disease Ontology, DOID_14791)
